Organism: Homo sapiens
Source: Enrichr library Virus-Host PPI P-HIPSTer 2020
Set type: human proteins that interact, or are predicted to interact, with a virus or viral protein
Resource: http://phipster.org/

Genes (40):
ARHGEF4, ATM, BAG3, BAG6, BRCA1, BRD4, BRDT, CD8A, CDK2, CSNK2A1, CTNNB1, DIAPH1, ELAVL1, ENAH, EVL, EZR, FASLG, FMNL1, FN1, GRB2, GSK3B, HSP90AA1, KAT2B, LILRB1, LRRK2,
MDM2, SFN, SRC, SRPK2, STAT1, STAT3, TRIB3, VARS1, VCAM1, YWHAB, YWHAE, YWHAG, YWHAH, YWHAQ, YWHAZ

Gene list: Human papillomavirus type 48 regulatory protein E2 (gene: E2)
